# SKOR1 (SKI family transcriptional corepressor 1)

Organism: Homo sapiens
Source: ChEA3 tissue library, ovary
Content: genes co-expressed with the factor in samples of this tissue

Co-expressed genes (300):
TPRN, RP4-791K14.2, YBX1P4, ARHGAP36, RP11-345J4.3, CTRB2, ADH5P3, TPT1P12, AGAP13P, PPP1R26P4, MTND3P2, RP11-347C12.3, ZGPAT, PPP6R1, DUX4L34, CH17-125A10.1, OR8B3, RP11-261C10.7, TNR, LPAR5, FAM234A, RP4-614C10.5, CAPN15, AUH, OR6N1,
RP11-640N20.6, OPN1MW, RP11-30M20.1, RP11-440I14.4, TAAR8, ABCD1P4, LMAN1L, MAPK8IP2, FAM186B, EIF4BP8, TSGA10IP, AC079781.8, AC017104.4, RP11-12M9.3, CTD-2550O8.7, RP11-528A10.1, IPPKP1, OR8A2P, RP11-96L14.8, OR4K3, NEU2, DNM1P30, RP1-20N18.4, RP11-74E24.2, RPS4XP4,
TUBBP6, RP11-497J7.2, GS1-388B5.4, RP11-475I24.7, RP11-164C12.1, ZFPM1, SPMIP9, PES1P1, RABEPKP1, RP11-349A22.2, MTCYBP11, POLR2J4, RP11-545A16.3, AC213203.1, OR5L1, HSDL1, OR11Q1P, PSMC1P6, NACA2, PLN, AC004899.3, KRT19P3, CHRNA3, ABC7-481722F1.1, SMG1P7,
IGSF21, KCNK16, CEACAMP11, BRINP1, MTCO1P54, ANKRD54P1, ASS1P4, CACNG2, RP11-167N4.5, FKBP4P7, E2F1, AC020983.5, RP11-356O24.1, RBPMS2P1, RP11-298C3.2, H2BC16P, BNIP3P20, ARL2BPP3, FAM222A, RAB15, LRIT2, AC000077.2, A4GALT, SUV39H1, RCC2P5,
TSPY5P, ERICH4, ALOXE3, RP11-109P14.2, RP11-475I24.9, RPGR, MICOS10-NBL1, UBE2QL1, PSAT1P4, IGSF1, NANOGP7, RP11-529H20.3, SLC25A1P3, PCGF6, AC125238.3, RP11-1166P10.6, GS1-590J6.2, RPL26P19, RP5-988G15.1, RP11-434I12.5, AMZ2P1, ACP7, AC136289.1, GRIN1, RPL7P22,
TMEM74B, HSFX2, FAM24A, TRADD, IGKV1D-12, OR9G9, PABPC1P13, RP11-706C16.13, RP11-402P6.9, FCER2, TRIM56, RHBDF1P1, STYXL2, HEXIM1, RP11-292B8.2, MAPK14, PKD2, NLK, AC002985.3, SAPCD1, EPHA6, PDE10A, AC090283.3, METRNL, P2RX6,
MRPL9P1, RP11-552J9.14, DAGLA, RP11-208G20.3, KLK2, RPL19P20, AC064836.3, RP11-697E2.7, AC068491.3, DUSP29, KRT80, PRSS40A, BOLA2P3, OR1F12P, UNGP3, OR4A21P, PROKR1, HSPB9, ZBTB4, FAM74A4, HOXC4, HAND2, RP11-638L3.4, FTLP10, DLGAP4,
TMBIM7P, RP11-820K3.2, FOXD4L6, C14orf180, OR1J4, RP11-798K23.3, TRGV9, CERKL, LARP1BP2, RP11-54D18.2, IL40, FOXA1, EIF4A2P5, ST3GAL1P1, LYSMD4, RP11-542C16.2, POM121L9P, BRD7P6, ARID5A, RAB5B, NME3, CHAT, PRUNE1P1, ZKSCAN7, CTB-60B18.23,
NARS1P2, LTO1, DNAAF6, RP11-56P9.8, CD300LG, GATA2, MGC2752, BEND3P2, SH2B2, RP11-81A22.5, RP11-76E16.2, BBLN, IGKV2OR22-4, CH17-60O17.7, C5AR2, ZBTB47, KIFC3, RP11-128B16.5, DDX3P3, SOST, ANP32D, NACC1, TUBB1P2, PHYHIP, RBM8B,
DPY19L2P3, HYI, CNPY4, RP11-214N16.2, NOTO, NAA10, GPR179, TIGD3, MAP3K11, IQSEC3, CTD-2521M24.10, PRAMENP, CDH26, AC006014.8, ANP32A, C1orf54, FIGNL2, AGRP, TCIRG1, PLA2G7, HHIPL2, RP11-390K5.1, EBPL, RNF113B, CDCP2,
FRMD3, HOXC6, REG4, RPL5P1, ALG1L2, SOHLH2, OR5H14, DOCK8-AS1, OR4F16, OR4F29, PRR9, KLF16, RCCD1, XRCC3, ST8SIA3, RADX, RP11-402L1.12, KRT18P16, RP11-56P9.10, RP3-382I10.3, RP11-434D2.9, CLTCL1, AC005559.3, PRTN3, ZSWIM7,
SEMA3B, DCST2, RP11-10D7.5, RP11-644F5.15, RLN1, IQCE, PSMG1, HR, CD320, TRIM61, CPLX1, FMN1, FEZ1, PPARGC1B, ENDOV, MAGEC3, RP3-359N14.1, GARIN5A, CCL15, WNT6, SUPT16HP1, SEC31B, PCDHGB9P, BCAT2, ZNF663P
